Organism: Mus musculus
Source: PTMsigDB
Category: kinase substrate sites curated by PhosphoSitePlus

Substrates and sites (1):
- Csf1r (colony stimulating factor 1 receptor): Y721; Y697; Y974; Y807; Y921; Y706

Kinase: CSFR/Csf1r
